Organism: Arabidopsis thaliana
Source: Gene Ontology annotations
Aspect: biological process
Evidence codes: IBA biological aspect of ancestor; IDA direct assay; IEA electronic annotation; ISS sequence or structural similarity; TAS traceable author statement

Genes annotated directly (11):
- FBA1 (fructose-bisphosphate aldolase 1): involved in, ISS PMID:21782461
- FBA2 (fructose-bisphosphate aldolase 2): involved in, ISS PMID:21782461
- FBA4 (Aldolase superfamily protein): involved in, ISS PMID:21782461
- FBA5 (Aldolase superfamily protein): involved in, ISS PMID:21782461
- FBA6 (Aldolase superfamily protein): involved in, IDA PMID:21782461
- FBA7 (Aldolase superfamily protein): involved in, ISS PMID:21782461
- FBA8 (Aldolase superfamily protein): involved in, ISS PMID:21782461
- GAPC1 (glyceraldehyde-3-phosphate dehydrogenase C subunit 1): acts upstream of or within, TAS PMID:15533878
- GAPC2 (glyceraldehyde-3-phosphate dehydrogenase C2): acts upstream of or within, TAS PMID:15533878
- PDE345 (Aldolase superfamily protein): involved in, ISS PMID:21782461
- TPI (triosephosphate isomerase): involved in, IBA; IEA

Genes annotated directly: involved in, IBA (12):
- AT1G56190 (Phosphoglycerate kinase family protein)
- AT5G64380 (Inositol monophosphatase family protein)
- FBP (Inositol monophosphatase family protein)
- HCEF1 (high cyclic electron flow 1)
- PGK (phosphoglycerate kinase)
- PGK1 (phosphoglycerate kinase 1)
- PPC1 (phosphoenolpyruvate carboxylase 1)
- PPC2 (phosphoenolpyruvate carboxylase 2)
- PPC3 (phosphoenolpyruvate carboxylase 3)
- PPC4 (phosphoenolpyruvate carboxylase 4)
- SBPASE (sedoheptulose-bisphosphatase)
- TIM (triosephosphate isomerase)

Genes annotated directly: involved in, IEA; IBA (4):
- PGI1 (phosphoglucose isomerase 1)
- PCK2 (phosphoenolpyruvate carboxykinase 2)
- PCK1 (phosphoenolpyruvate carboxykinase 1)
- AT5G42740 (Sugar isomerase (SIS) family protein)

GO term: gluconeogenesis
The formation of glucose from noncarbohydrate precursors, such as pyruvate, amino acids and glycerol.
Identifier: GO:0006094
Synonyms: glucose biosynthesis; glucose biosynthetic process
Parent terms: is a glucose metabolic process; is a hexose biosynthetic process
